Disease: Familial isolated restrictive cardiomyopathy
Species: Homo sapiens
Database: Orphanet rare diseases and associated genes
Description: A rare genetic cardiac disease characterized by restrictive ventricular filling due to high ventricular stiffness that results in severe diastolic dysfunction in the absence of dilated or hypertrophied ventricles.
Identifier: ORPHA:75249
Parent terms: is a Familial restrictive cardiomyopathy; is a Rare disorder potentially indicated for heart transplant

Associated genes (5):
- FLNC (filamin C): disease-causing germline mutation(s), PMID:26666891
- KIF20A (kinesin family member 20A): disease-causing germline mutation(s) (loss of function), PMID:29357359
- MYPN (myopalladin): disease-causing germline mutation(s), PMID:22286171
- TNNI3 (troponin I3, cardiac type): disease-causing germline mutation(s), PMID:12531876
- TNNT2 (troponin T2, cardiac type): disease-causing germline mutation(s), PMID:16651346
